caffeine metabolic pathway
Rattus norvegicus, Rat Genome Database Pathway Ontology annotations

Those metabolic reactions involved in the synthesis, utilization and/or degradation of caffeine, a xanthine alkaloid found in the seeds, leaves, and fruit of certain plants that humans use as a stimulant.

Identifier: PW:0001153
Parent terms: is a metabolic pathway of secondary metabolites
Evidence codes: IEA electronic annotation

Genes annotated directly: IEA from KEGG (9):
Cyp1a2, Cyp2a1, Cyp2a2, Cyp2a3, Nat1, Nat2, Nat3, Uox, Xdh
